Organism: Rattus norvegicus
Source: Gene Ontology annotations
Aspect: molecular function
Evidence codes: IBA biological aspect of ancestor; IEA electronic annotation; ISO sequence orthology; ISS sequence or structural similarity

Genes annotated directly (1):
- Nadsyn1 (NAD synthetase 1): enables, IEA; ISS; IBA; ISO

GO term: NAD+ synthase (glutamine-hydrolyzing) activity
Catalysis of the reaction: deamido-NAD+ + L-glutamine + ATP + H2O = L-glutamate + AMP + diphosphate + NAD+ + H+.
Identifier: GO:0003952
Synonyms: NAD synthase (glutamine-hydrolyzing) activity
Parent terms: is a carbon-nitrogen ligase activity, with glutamine as amido-N-donor
